Organism: Homo sapiens
Source: miEAA, NPInter mature

microRNAs (1):
hsa-miR-106a-3p

microRNA set: AC007038.7
